Organism: Mus musculus
Source: MSigDB 2026.2.Mm, Mammalian Phenotype Ontology

Members (31):
Bmi1, Tm9sf5, Npc1, Nobox, Atr, Taf4b, Tnfaip3, Lep, Redic1, Hmmr, Foxl2, Tbpl2, Ntrk2, Crybb2, Cpeb3, Ahr, Kit, Tmco1, Bnc1, Smad3, Rnf111, Gmnc, Hsf2bp, Rec114, Prop1,
Nlrp2, Inhba, Sycp2l, Vrk1, Fhl2, Nsmf

Gene set: MP_DECREASED_SECONDARY_OVARIAN_FOLLICLE_NUMBER
fewer than normal numbers of the maturing ovarian follicle that has two or more layers of granulosa cells but lacks antra
Exact source: MP:0031381
